FNDC4
Homo sapiens, Enrichr library BioPlex 2017

Set type: proteins that physically interact with the named protein or belong to its complex
Resource: http://bioplex.hms.harvard.edu/

Genes (11):
- MT-ND5 (mitochondrially encoded NADH dehydrogenase 5)
- MPRIP (myosin phosphatase Rho interacting protein)
- GHITM (growth hormone inducible transmembrane protein)
- PPP1R10 (protein phosphatase 1 regulatory subunit 10)
- INTS7 (integrator complex subunit 7)
- SAFB2 (scaffold attachment factor B2)
- SLC9A6 (solute carrier family 9 member A6)
- GALNT11 (polypeptide N-acetylgalactosaminyltransferase 11)
- TRPM4 (transient receptor potential cation channel subfamily M member 4)
- CAV1 (caveolin 1)
- MT-ND2 (mitochondrially encoded NADH dehydrogenase 2)
